OTP (orthopedia homeobox)
Homo sapiens, ChEA3 tissue library, osteoblast

Content: genes co-expressed with the factor in samples of this tissue

Co-expressed genes (300):
PSMB9, FDXR, PLAAT4, ATP5MC2, AIP, ISG15, RPS11, POLR2J4, PSMB8, BCO1, RPL36, RPP25L, UBXN1, RPS16, COMMD4, TUSC2, ZNF581, VAMP5, LCE1B, GAMT, APOC1, RPS15, PSME2, RPS29, CUEDC2,
PNKD, AC010970.2, IFI27, PIH1D1, PIN1, OASL, NTHL1, VNN2, EIF3G, MACROD1, SLC15A3, UCK1, HEXIM2, ARRB2, GFER, MRPL11, FBL, TM7SF2, MRPL28, RPL18A, RNASEH2C, TMEM106C, FSD1, TRIM69, COX4I1,
IFI35, NUDT5, UBL7, SNRPD2, CHEK2, CDKN2A, ISG20, MRPS11, PSMB3, IRF3, FAM241B, NUBP2, NOSIP, SLC68A1, RND2, POLR2F, TRMT112, RPL29, ATP5MG, RPL13A, FAU, STOML2, PSMB6, LYRM4, MRPL43,
SPRYD4, RPL19, MRPS18B, MVB12A, PFDN5, PHF19, ZNF511, RPL35A, UBALD2, DTYMK, RNF5, GALK1, RPL23AP42, DEFA1, ZMAT5, CCDC63, TRAPPC2L, MRPL12, ELP5, EXOSC5, CENPM, MYL6B, CUTA, MRPL22, RPS10,
CYFIP2, KHDC1, CNFN, PHPT1, NDRG2, GET3, XTBD1, RPLP2, RPUSD3, MRPL2, PQBP1, COX5B, PTTG1, NTPCR, NDUFS8, RPL8, NOL12, PAFAH1B3, ACOT8, BABAM1, ASRGL1, ATP5MC1, RPL35, ECSCR, COA3,
RPS28, EEF1D, SUPT4H1, COX8A, NDUFA3, RPS6, EMC9, GPR87, THOC6, MRPS34, NAXE, RPL24, RPL18, MRPL52, RPS3, STARD10, RPL9, RPS18, CKS1B, UQCC2, ENHO, GPX1, SAC3D1, PSMA6, RPL12,
RPL13, CHCHD2, MRPL16, COX5A, CYBA, MIF, STK16, TECR, POLR2H, NMRAL1, ECSIT, MRPS24, PSMB10, RPL38, NHP2, SCNM1, H2AJ, RPS21, DYNC2I2, BAD, PARPBP, SCAND1, RPS7, RPS5, FUZ,
UBE2S, MRPL46, AURKAIP1, THYN1, RPL15, B9D1, THAP7, NAT14, MEA1, PSMB4, H1-0, DGCR6L, PHB1, NDUFS7, RPL28, MMACHC, POLR2L, RPL37A, CYC1, SLC50A1, PLSCR1, RPL14, RPL21, UQCRQ, CIDEA,
STRA13, TMEM54, BCAS4, MRPL45, RPSA, MRPL21, ATP5MF, NDUFA13, MRPS15, PRDX2, B3GNT3, NDUFB10, AFMID, MRPS26, OAS1, ARL6IP4, RPS14, GADD45GIP1, CARHSP1, HCFC1R1, GEMIN7, ELOB, PHF5A, MRPL41, RPS9,
ETV7, NDUFB9, SNRPC, DCTPP1, MTFP1, DDB2, AURKA, COA4, ARL2, NCBP2AS2, IRF7, ISY1, COMMD1, C19orf48P, RPS19, CAMK1, USE1, PSPHP1, TP53I3, RGS10, TMSB10, SLAMF7, RPL7A, IDH3B, RPLP1,
DCXR, RNASEH2A, LSM2, GSTP1, NDUFB11, PDE6G, BID, CIAO2A, COX6A1, TMEM219, NDUFS3, UQCC3, PHKG2, MRPL10, MPND, RPS13, DCTN3, POLR2I, AC012314.1, AC012314.2, AC012314.3, AC012314.4, AC012314.5, AC012314.6, SPINT1,
NDUFA11, HTRA2, NAA38, CMBL, FAHD2A, MTG1, BOD1, TSFM, FXYD2, POLE4, OTUB1, TRUB2, PRELID1, RPL27A, IGBP1, STX8, SNU13, PPIE, SNAPIN, DTNB, HSCB, WDR83, APOBEC3F, OAZ2, SF3B5
